pattern recognition receptor signaling pathway
Rattus norvegicus, Gene Ontology annotations

The series of molecular signals initiated by a ligand binding to a pattern recognition receptor (PRR), and ending with the regulation of a downstream cellular process, e.g. transcription. PRRs bind pathogen-associated molecular pattern (PAMPs), structures conserved among microbial species, or damage-associated molecular pattern (DAMPs), endogenous molecules released from damaged cells.

Identifier: GO:0002221
Synonyms: pathogen receptor signaling pathway; pathogen receptor signalling pathway; PRR signaling pathway
Parent terms: is a innate immune response-activating signaling pathway
Child terms with annotated genes: toll-like receptor signaling pathway (42); cell surface pattern recognition receptor signaling pathway (48); cytoplasmic pattern recognition receptor signaling pathway (71)
Aspect: biological process
Evidence codes: IBA biological aspect of ancestor; IEA electronic annotation; ISO sequence orthology; ISS sequence or structural similarity

Genes annotated directly (4):
- Ly96 (lymphocyte antigen 96): involved in, IEA
- Lacc1 (laccase domain containing 1): involved in, ISO
- Clec4e (C-type lectin domain family 4, member E): involved in, ISS; ISO
- Nod1 (nucleotide-binding oligomerization domain containing 1): involved in, IBA; IEA; ISO

Genes annotated directly: involved in, IEA; ISO (5):
Rnf144a, Sting1, Nod2, Cgas, Inava

Further genes annotated to more specific terms (119):
- Tlr10 (toll like receptor 10)
- Irak1 (interleukin-1 receptor-associated kinase 1)
- Clec7a (C-type lectin domain containing 7A)
- Mbl2 (mannose binding lectin 2)
- Traf3ip3 (TRAF3 interacting protein 3)
- Cd86 (CD86 molecule)
- Oas1a (2'-5' oligoadenylate synthetase 1A)
- Rab11fip2 (RAB11 family interacting protein 2)
- Tnip1 (TNFAIP3 interacting protein 1)
- Irf3 (interferon regulatory factor 3)
- Letmd1 (LETM1 domain containing 1)
- Ddx41 (DEAD-box helicase 41)
- Tmem126a (transmembrane protein 126A)
- Kcnj8 (potassium inwardly-rectifying channel, subfamily J, member 8)
- Epg5 (ectopic P-granules 5 autophagy tethering factor)
- Oas3 (2'-5'-oligoadenylate synthetase 3)
- Syk (spleen associated tyrosine kinase)
- Nlrp1a (NLR family, pyrin domain containing 1A)
- Ecsit (ECSIT signaling integrator)
- Tlr3 (toll-like receptor 3)
- Traf3 (Tnf receptor-associated factor 3)
- Tbk1 (TANK-binding kinase 1)
- Nlrp3 (NLR family, pyrin domain containing 3)
- Tlr8 (toll-like receptor 8)
- Irf2 (interferon regulatory factor 2)
- Masp2 (MBL associated serine protease 2)
- Nlrp6 (NLR family, pyrin domain containing 6)
- Becn1 (beclin 1)
- Pycard (PYD and CARD domain containing)
- Mapkapk2 (MAPK activated protein kinase 2)
- Alpk1 (alpha-kinase 1)
- Naglu (N-acetyl-alpha-glucosaminidase)
- Nr1h4 (nuclear receptor subfamily 1, group H, member 4)
- Ywhae (tyrosine 3-monooxygenase/tryptophan 5-monooxygenase activation protein, epsilon)
- Masp1 (MBL associated serine protease 1)
- Tril (TLR4 interactor with leucine-rich repeats)
- Traf6 (TNF receptor associated factor 6)
- Mavs (mitochondrial antiviral signaling protein)
- Tlr5 (toll-like receptor 5)
- Rela (RELA proto-oncogene, NF-kB subunit)
- Tlr2 (toll-like receptor 2)
- Havcr2 (hepatitis A virus cellular receptor 2)
- Tifa (TRAF-interacting protein with forkhead-associated domain)
- Cd300lf (Cd300 molecule-like family member F)
- Ddx3x (DEAD-box helicase 3, X-linked)
- Lbp (lipopolysaccharide binding protein)
- Map3k7 (mitogen activated protein kinase kinase kinase 7)
- Prkce (protein kinase C, epsilon)
- Phb1 (prohibitin 1)
- Ap3b1 (adaptor related protein complex 3 subunit beta 1)
- Phb2 (prohibitin 2)
- Ripk2 (receptor-interacting serine-threonine kinase 2)
- Tnf (tumor necrosis factor)
- Ifih1 (interferon induced with helicase C domain 1)
- Rnf34 (ring finger protein 34)
- Cd274 (CD274 molecule)
- Cmtm7 (CKLF-like MARVEL transmembrane domain containing 7)
- Nfkbiz (NFKB inhibitor zeta)
- Ccdc92 (coiled-coil domain containing 92)
- Irak4 (interleukin-1 receptor-associated kinase 4)
- Lsm14a (LSM14A mRNA processing body assembly factor)
- Tlr1 (toll-like receptor 1)
- Lgals9 (galectin 9)
- Fcnb (ficolin B)
- Otulin (OTU deubiquitinase with linear linkage specificity)
- Lrrc19 (leucine rich repeat containing 19)
- Clpb (ClpB family mitochondrial disaggregase)
- Rps6ka3 (ribosomal protein S6 kinase A3)
- Tlr11 (toll-like receptor 11)
- Plcg2 (phospholipase C, gamma 2)
- Mapkapk3 (MAPK activated protein kinase 3)
- Hmgb1 (high mobility group box 1)
- Unc93b1 (unc-93B1 regulator of TLR signaling)
- S100a14 (S100 calcium binding protein A14)
- Tlr6 (toll-like receptor 6)
- Fcna (ficolin A)
- C1qtnf4 (C1q and TNF related 4)
- Cd14 (CD14 molecule)
- Elp6 (elongator acetyltransferase complex subunit 6)
- Fosl1 (FOS like 1, AP-1 transcription factor subunit)
- Tlr7 (toll-like receptor 7)
- Ticam2 (TIR domain containing adaptor molecule 2)
- Irf7 (interferon regulatory factor 7)
- Bcl10 (BCL10, immune signaling adaptor)
- Traf2 (Tnf receptor-associated factor 2)
- Hspd1 (heat shock protein family D (Hsp60) member 1)
- Rig1 (RNA sensor RIG-1)
- Lyn (LYN proto-oncogene, Src family tyrosine kinase)
- Reg3g (regenerating family member 3 gamma)
- Tlr9 (toll-like receptor 9)
- Rnf170 (ring finger protein 170)
- Rnf135 (ring finger protein 135)
- Rhot1 (ras homolog family member T1)
- Ffar2 (free fatty acid receptor 2)
- Irf5 (interferon regulatory factor 5)
- Myd88 (MYD88, innate immune signal transduction adaptor)
- Tlr4 (toll-like receptor 4)
- Tnip2 (TNFAIP3 interacting protein 2)
- Dhx58 (DEXH-box helicase 58)
- Ipo5 (importin 5)
- Irgm (immunity-related GTPase M)
- Gkn2 (gastrokine 2)
- Pik3ap1 (phosphoinositide-3-kinase adaptor protein 1)
- Armh3 (armadillo-like helical domain containing 3)
- Irf1 (interferon regulatory factor 1)
- Irak2 (interleukin-1 receptor-associated kinase 2)
- Nfkbia (NFKB inhibitor alpha)
- Scimp (SLP adaptor and CSK interacting membrane protein)
- Tifab (TIFA inhibitor)
- Trim25 (tripartite motif-containing 25)
- Tirap (TIR domain containing adaptor protein)
- Lrrfip2 (LRR binding FLII interacting protein 2)
- Ticam1 (TIR domain containing adaptor molecule 1)
- Nmi (N-myc (and STAT) interactor)
- Rftn1 (raftlin lipid raft linker 1)
- Tnip3 (TNFAIP3 interacting protein 3)
- Chuk (component of inhibitor of nuclear factor kappa B kinase complex)
- Washc4 (WASH complex subunit 4)
- Xiap (X-linked inhibitor of apoptosis)
